# Ddb1-Wdr21 complex

Organism: Schizosaccharomyces pombe
Source: Gene Ontology annotations
Aspect: cellular component
Evidence codes: IDA direct assay

A heterodimeric nucleotide-excision repair complex that is involved in transcription-coupled repair. The subunits are known as Ddb1 and Wdr21 in S. pombe; Ddb1 contains a motif called the DDB-box that interacts with adaptor proteins for DDB1/cullin 4 ubiquitin ligases.

Genes annotated directly (2):
- ddb1 (protein Ddb1): part of, IDA PMID:18794354
- wdr21 (WD-repeat family protein wdr21): part of, IDA PMID:18794354

Identifier: GO:0070913
Parent terms: is a nucleotide-excision repair complex
